Fibrosis Of Pleura
Homo sapiens, Harmonizome dataset DisGeNET Gene-Disease Associations

Link: https://www.disgenet.org/browser/0/1/0/C2720436
Set type: disease
Association: gene-disease associations curated from genetic association studies
Measurement: genetic association by data aggregation from genome-wide association and other genetic association studies

Genes (17):
SERPINE1, CAPN1, KIF5A, S100A4, TGFA, LLGL1, CRISPLD2, ANGPT2, CXCL10, TGFB1, FGF9, BMP7, AGT, F2R, IL18, EDN1, VPS51
